# r9 basal plate

Organism: Mus musculus
Source: Enrichr library Allen Brain Atlas
Set type: genes expressed above or below the brain average in a brain structure
Resource: http://www.brain-map.org/

Up-regulated or higher (301):
Aanat, Abca4, Abca7, Abcc2, Abcc6, Abtb2, Acrbp, Adam19, Adcy7, Adm, Agpat3, Aif1, Alg9, Angptl1, Angptl6, Ano2, Anxa4, Aqp5, Aqp9, Aqr, Armcx5, Asb11, Asb2, Aspn, Atp1b4,
Aurkb, Baz2b, Bpifa3, Brdt, Btbd1, C10ORF2, C1ORF53, C21ORF91, C2cd4a, C3, C3ORF52, C5ORF45, Calcb, Casp8ap2, Cast, Ccdc34, Ccne2, Ccr6, Cd300lg, Cd46, Cenpk, Cenpp, Cideb, Cln8, Clybl,
Cndp1, Cnih3, Cnot6, Cnr2, Cop1, Cox16, Cradd, Creb3l1, Crh, Crygs, Ctsw, Cyp26b1, Dcn, Dcst1, Dcstamp, Dctd, Dhrs9, Dkk4, Dnai7, Dnajb7, Dpm3, Dpt, Dpysl4, Dynlt2b, E4f1,
Edem1, Efhd1, Elf4, Elmod3, Endog, Entrep1, Epgn, Eps8l3, Eras, Etv3, Evpl, F11, Fam170a, Fam170b, Fgf13, Fgf15, Fgf20, Fktn, Fmn1, Folr2, Frs3, G6pdx, Gabra6, Gabrg1, Galnt12,
Gba1, Gbe1, Gbx2, Gcnt3, Gemin5, Gfap, Gja8, Gjd2, Glt1d1, Gpha2, Gpn3, Gpx7, Grin3b, H3c8, Hars1, Hars2, Herc6, Hnf4a, Hs1bp3, Hscb, Hspb1, Htr6, Ift54, Iho1, Ikzf1,
Il12rb1, Il20ra, Ints9, Itga3, Itgae, Jkamp, Kcna10, Kcna7, Kcng1, Kcnj12, Kcp, Kdm2b, Klf1, Klhl15, Klrg2, Kremen2, Krt32, Krt4, Krtcap2, Lcmt2, Lgals1, Lgsn, Lhx5, Lmo2, Lrrc10b,
Lrrc34, Lrriq4, Ly75, Mapk12, Mast4, Mc3r, Mdk, Med8, Mki67, Mlxipl, Mmp19, Mmp27, Mpz, Mr1, Mrps2, Mtap, Myh13, Myh7, Myo1f, Myot, Ncoa4, Ndufaf1, Nfam1, Nfatc2ip, Nrf1,
Nfe2l2, Nipal4, Nlrp2, Nod2, Myc, Npc1l1, Nr1h3, Nudcd2, Ocm, Odf2l, Olfm4, Or52l1, Or6s1, Palb2, Pard6g, Parp16, Patl2, Pax7, Pcsk4, Pde4b, Pex11b, Pigw, Pikfyve, Pkd1l1, Pkd1l3,
Pla2g4a, Plxna3, Poc1b, Pou4f1, Pou4f3, Prkab1, Prss21, Prss42, Ptk7, Ptpmt1, Ptpn18, Ptprt, Pts, Rad9b, Rbm4b, Rbmx2, Reg3g, Relb, Rem1, Rgsl1, Rims4, Rpap1, Rpia, Rtkn, Rtkn2,
Runx1, Sack1e, Samd11, Samd3, Saxo1, Scn9a, Sdr16c5, Sec16b, Selenov, Sema4a, Sema5b, SERPINA3, Setbp1, Shh, Shq1, Sit1, Slc10a5, Slc16a10, Slc22a13, Slc22a15, Slc22a3, Slc25a31, Slc6a14, Slc6a16, SLCO6A1,
Snx22, Snx8, Sprr1a, St8sia4, Stil, Stk32a, Sycp3, Tada2a, Taf1d, TAS2R1, Tbx15, Tcfl5, Tent5d, Tex28, Tgm5, Thada, Tigd4, Tmem160, Tmem220, Tmprss5, Tnfrsf11b, Tnni3, Top2a, Tph2, Tram2,
Trappc1, Trip13, Trmt11, Troap, Trpv1, Tshb, Ttc34, Ubqlnl, Unc93a, Vrtn, Vsx2, Wee2, Wnt10b, Wnt2b, Wnt4, Wnt8b, Xpnpep2, Zbp1, Zbtb6, Zfp341, Zfp503, Zfp518a, ZNF362, ZNF408, ZNF502,
Zp2

Down-regulated or lower (300):
Abhd13, Acot2, Adipoq, Aebp2, Agpat5, Ahsa1, Alas1, Aldh3a2, Amotl2, Anapc4, Arfgap1, Arhgef5, Arid4a, Armc1, Armc5, Armcx1, Atat1, Atcay, Atf7ip, Atg13, Atn1, Atp1b1, Atp5pd, Atp6v0d1, Atp6v1e2,
Azi2, B3gat1, Banp, Bbs9, Bcap29, Bcl7a, Bclaf1, Blk, C11ORF30, C19ORF70, Ca5a, Calr, Cavin3, Cbx7, Ccdc125, Ccnl2, Cd47, Cd9, Cdc23, Cdc27, Cdc42se1, Cdk17, Cdk5r2, Cenpm, CES3,
Chd3, Chpf2, Chst1, Cilk1, Cirbp, Clcnkb, Clic1, Cnot10, Cnot9, Commd7, Cpox, Crocc, Ctsh, Dcaf12, Dctn5, Ddx41, Deaf1, Def8, Derl1, Dgat2, Dhrs7b, Dhx8, Dnaaf4, Dnaja3, Dnajc4,
Dnmt1, Dph3, Eef1g, Ehhadh, Eif2b1, Eif3c, Eif4ebp1, Elk4, Epha10, Ereg, Esco1, Ext2, FAHD2B, Fam133b, Fam20b, Fbh1, Fbxo21, Fbxo4, Fcho1, Fgf7, Fkbp1a, Flcn, Flot1, FUT10, Fxr2,
Gabra1, Gabrb2, Gamt, Gapvd1, Gde1, Gga1, Galt, Gimap6, Gnl2, Gpr50, Gria2, Grik2, Grm4, Grtp1, Gsg1, Gsk3b, Hcfc2, Hdac7, HIST1H2BO, Hnrnph1, Hnrnpl, Hnrnpu, Hsd17b4, Iffo2, Ik,
Inha, Ino80, Itgb7, Itm2c, Kcnk16, Kctd11, Kdelr1, Kdm3a, KIAA1324, Klf4, Klhdc4, Ky, Lbh, Lrp1, Lrrc4b, Macroh2a1, Maff, Mast3, Mat2a, Matr3, Med25, Med29, Megf6, Mettl16, Mettl25b,
Mfap3, Mgst1, Mif4gd, Mllt1, Mlph, Mmp28, Mnd1, Mri1, Mrpl14, Mrpl2, Mrps16, Mrto4, Psap, Naa35, Narf, Ncln, Ndufa5, Ndufb11, Neu3, Niban2, Nono, Nox4, Npepps, Nr1i2, Nucks1,
Nudt3, Oaf, Olah, Olfml3, Osbp2, Osbpl2, P3h3, P3h4, Pabir1, Pank3, Pcnx1, Pdzd4, Pdzrn4, Pes1, Pex3, Pf4, Pigyl, Pik3r2, Pla2g4e, Plagl1, Plcd3, Plcl2, Plec, Plekhb1, Ppa2,
Prcc, Prdm16, Pkd1, Prpf6, Prrt4, Psmd14, Pten, Ptk2, Ptprz1, Pum2, Rac1, Rassf10, Rcn3, Rgs13, Rhbdd1, Rhbdl1, Rictor, Rims3, Rnf122, Rnf141, Rnf25, Rpl22, Rps3, Rrp7a, Rrs1,
Rtn4, Sbf1, Scly, Sdc3, Sdha, Sdhc, Selenom, Serpinb11, Serpine2, Setd3, Sfi1, Sh2d5, Sidt2, Sike1, Six2, Six3, Slc16a13, Slc17a9, Slc25a23, Slc27a1, Slc30a2, Slc46a3, Slc6a1, Smap1, Snrnp70,
Sorcs3, Sox9, Spata1, Spon1, Srrt, Ssrp1, St3gal4, Stk16, Taf1a, Tafa3, Tbc1d8, Tdp1, Tdrkh, Tecpr1, Tef, Tex9, Tial1, Tjp2, Tmbim6, Tmc8, Tmed7, Tmem129, Tmem132a, Tmem222, Tmem234,
Togaram2, Tpsg1, Trank1, Trappc9, Trim6, Tsku, Tubgcp5, Ubl7, Ubp1, Unc13b, Usp26, Usp4, Utp23, Vav3, Vtn, Washc3, Whr1, Wnt3a, Rad51, Zbtb8a, Zbtb8b, Zcchc9, Zfand6, Zfp445, ZNF644
